DNA-methyltransferase activity
Rattus norvegicus, Gene Ontology annotations

Catalysis of the transfer of a methyl group to a DNA molecule.

Identifier: GO:0009008
Synonyms: deoxyribonucleate methylase activity; deoxyribonucleate methyltransferase activity; deoxyribonucleic acid methylase activity; deoxyribonucleic acid methyltransferase activity; DNA methyltransferase activity; DNA transmethylase activity
Parent terms: is a methyltransferase activity; is a catalytic activity, acting on DNA
Child terms with annotated genes: DNA (cytosine-5-)-methyltransferase activity (4); site-specific DNA-methyltransferase (adenine-specific) activity (2)
Aspect: molecular function
Evidence codes: IEA electronic annotation; ISO sequence orthology

Genes annotated directly (2):
- Dnmt1 (DNA methyltransferase 1): enables, ISO
- Dnmt3b (DNA methyltransferase 3 beta): enables, IEA

Further genes annotated to more specific terms (4):
Dnmt3a Dnmt3c Hemk2 Mettl4
